Organism: Drosophila melanogaster
Source: Gene Ontology annotations
Aspect: biological process
Evidence codes: IEA electronic annotation; IGI genetic interaction

Genes annotated directly (3):
- caup (caupolican): involved in, IGI with ara PMID:21811416; IEA
- mirr (mirror): involved in, IEA
- ara (araucan): involved in, IGI with caup PMID:21811416; IEA

Further genes annotated to more specific terms (12):
- abd-A (abdominal A)
- Antp (Antennapedia)
- CG9849 (uncharacterized protein)
- how (held out wings)
- jeb (jelly belly)
- kn (knot)
- N (Notch)
- numb (numb)
- pcs (parcas)
- slou (slouch)
- tup (tailup)
- Ubx (Ultrabithorax)

GO term: muscle cell fate commitment
The process in which the cellular identity of muscle cells is acquired and determined.
Identifier: GO:0042693
Parent terms: is a cell fate commitment; part of muscle cell differentiation
Child terms with annotated genes: muscle cell fate determination (5); muscle cell fate specification (7)
